# Anteriorly placed anus

Organism: Homo sapiens
Source: Human Phenotype Ontology gene annotations

Anterior malposition of the anus.

Genes with this phenotype in their diseases (75):
- CDK8 (cyclin dependent kinase 8): intellectual developmental disorder with hypotonia and behavioral abnormalities (OMIM:618748, 1/12)
- TOP2B (DNA topoisomerase II beta): B-cell immunodeficiency, distal limb anomalies, and urogenital malformations (OMIM:609296, 1/1)
- PIGW (phosphatidylinositol glycan anchor biosynthesis class W): Hyperphosphatasia-intellectual disability syndrome (ORPHA:247262, occasional)
- PIGL (phosphatidylinositol glycan anchor biosynthesis class L): Hyperphosphatasia-intellectual disability syndrome (ORPHA:247262, occasional)
- ESCO2 (establishment of sister chromatid cohesion N-acetyltransferase 2): Juberg-Hayward syndrome (ORPHA:2319, occasional); Juberg-Hayward Syndrome (OMIM:216100)
- CRIPTO (cripto, EGF-CFC family member): Septopreoptic holoprosencephaly (ORPHA:280195, occasional)
- CDH11 (cadherin 11): Elsahy-Waters syndrome (OMIM:211380, very rare); Branchioskeletogenital syndrome (ORPHA:1299, very rare)
- CDON (cell adhesion associated, oncogene regulated): Septopreoptic holoprosencephaly (ORPHA:280195, occasional)
- HCCS (holocytochrome c synthase): linear skin defects with multiple congenital anomalies 1 (OMIM:309801)
- DLL1 (delta like canonical Notch ligand 1): Septopreoptic holoprosencephaly (ORPHA:280195, occasional)
- PGAP3 (post-GPI attachment to proteins phospholipase 3): Hyperphosphatasia-intellectual disability syndrome (ORPHA:247262, occasional)
- TWIST2 (twist family bHLH transcription factor 2): ablepharon macrostomia syndrome (OMIM:200110, 3/10)
- KDM6A (lysine demethylase 6A): Kabuki syndrome 1 (OMIM:147920, 1/1)
- NIPBL (NIPBL cohesin loading factor): Cornelia de Lange syndrome 1 (OMIM:122470, 1/12)
- CHD4 (chromodomain helicase DNA binding protein 4): Sifrim-Hitz-Weiss syndrome (OMIM:617159)
- PTCH1 (patched 1): Septopreoptic holoprosencephaly (ORPHA:280195, occasional)
- SALL1 (spalt like transcription factor 1): Townes-Brocks syndrome (ORPHA:857, frequent)
- PIGO (phosphatidylinositol glycan anchor biosynthesis class O): Hyperphosphatasia-intellectual disability syndrome (ORPHA:247262, occasional)
- SETBP1 (SET binding protein 1): Schinzel-Giedion syndrome (ORPHA:798, occasional)
- DACT1 (dishevelled binding antagonist of beta catenin 1): Townes-Brocks syndrome (ORPHA:857, frequent)
- FGF8 (fibroblast growth factor 8): Septopreoptic holoprosencephaly (ORPHA:280195, occasional)
- LRPPRC (leucine rich pentatricopeptide repeat containing): congenital lactic acidosis, Saguenay-Lac-Saint-Jean type (OMIM:220111, 1/10)
- PTDSS1 (phosphatidylserine synthase 1): Lenz-Majewski hyperostotic dwarfism (OMIM:151050)
- ERCC4 (ERCC excision repair 4, endonuclease catalytic subunit): Fanconi anemia complementation group Q (OMIM:615272, 1/2)
- B3GLCT (beta 3-glucosyltransferase): Peters plus syndrome (OMIM:261540)
- SUZ12 (SUZ12 polycomb repressive complex 2 subunit): Imagawa-Matsumoto syndrome (OMIM:618786, 1/13)
- ITGAV (integrin subunit alpha V): immune dysregulation, neurodevelopmental defects, and colitis (OMIM:621375, 1/2)
- DDX6 (DEAD-box helicase 6): intellectual developmental disorder with impaired language and dysmorphic facies (OMIM:618653, 1/4)
- SIX3 (SIX homeobox 3): Septopreoptic holoprosencephaly (ORPHA:280195, occasional)
- FAT4 (FAT atypical cadherin 4): Cerebrofacioarticular syndrome (ORPHA:314679, occasional); van Maldergem syndrome 2 (OMIM:615546, 1/1)
- MAB21L1 (mab-21 like 1): Cerebello-oculo-facio-genital syndrome (ORPHA:495875, occasional)
- GLI3 (GLI family zinc finger 3): Pallister-Hall syndrome (OMIM:146510, 1/21)
- STIL (STIL centriolar assembly protein): Septopreoptic holoprosencephaly (ORPHA:280195, occasional)
- UBR1 (ubiquitin protein ligase E3 component n-recognin 1): Johanson-Blizzard syndrome (OMIM:243800); Johanson-Blizzard syndrome (ORPHA:2315, frequent)
- PIGV (phosphatidylinositol glycan anchor biosynthesis class V): hyperphosphatasia with impaired intellectual development syndrome 1 (OMIM:239300, 2/5); Hyperphosphatasia-intellectual disability syndrome (ORPHA:247262, occasional)
- ACADVL (acyl-CoA dehydrogenase very long chain): Very long chain acyl-CoA dehydrogenase deficiency (ORPHA:26793, very rare)
- KDM2B (lysine demethylase 2B): neurodevelopmental disorder with congenital cardiac defects and variable renal and ocular abnormalities (OMIM:621474, 1/1)
- ATN1 (atrophin 1): congenital hypotonia, epilepsy, developmental delay, and digital anomalies (OMIM:618494)
- KYNU (kynureninase): vertebral, cardiac, renal, and limb defects syndrome 2 (OMIM:617661, 1/2)
- RECQL4 (RecQ like helicase 4): Rothmund-Thomson syndrome type 2 (OMIM:268400); Baller-Gerold syndrome (ORPHA:1225, frequent); Baller-Gerold syndrome (OMIM:218600, 3/6)
- POR (cytochrome p450 oxidoreductase): Antley-Bixler syndrome with genital anomalies and disordered steroidogenesis (OMIM:201750); Congenital adrenal hyperplasia due to cytochrome P450 oxidoreductase deficiency (ORPHA:95699, very rare)
- NDUFB11 (NADH:ubiquinone oxidoreductase subunit B11): linear skin defects with multiple congenital anomalies 1 (OMIM:309801)
- KMT2D (lysine methyltransferase 2D): Kabuki syndrome 1 (OMIM:147920, 1/1)
- PGAP2 (post-GPI attachment to proteins 2): Hyperphosphatasia-intellectual disability syndrome (ORPHA:247262, occasional)
- FREM1 (FRAS1 related extracellular matrix 1): BNAR syndrome (ORPHA:217266, very frequent); oculotrichoanal syndrome (OMIM:248450, 2/10); Oculotrichoanal syndrome (ORPHA:2717, frequent); 1 more
- CDC45 (cell division cycle 45): Meier-Gorlin syndrome 7 (OMIM:617063, 4/15)
- COX7B (cytochrome c oxidase subunit 7B): linear skin defects with multiple congenital anomalies 1 (OMIM:309801)
- NODAL (nodal growth differentiation factor): Septopreoptic holoprosencephaly (ORPHA:280195, occasional)
- TP63 (tumor protein p63): ectrodactyly, ectodermal dysplasia, and cleft lip-palate syndrome 3 (OMIM:604292, 2/6)
- C2CD3 (C2 domain containing 3 centriole elongation regulator): orofaciodigital syndrome type 14 (OMIM:615948)
- ROBO1 (roundabout guidance receptor 1): neurooculorenal syndrome (OMIM:620305, 2/3)
- NFIX (nuclear factor I X): Marshall-Smith syndrome (OMIM:602535, 1/19)
- MED12 (mediator complex subunit 12): FG syndrome 1 (OMIM:305450)
- SLC25A24 (solute carrier family 25 member 24): Fontaine progeroid syndrome (OMIM:612289)
- RBSN (rabenosyn, RAB effector): congenital myelofibrosis with anemia, neutropenia, developmental delay, and ocular abnormalities (OMIM:620939, 1/2)
- CACHD1 (cache domain containing 1): Davis-Wells syndrome (OMIM:621566, 2/6)
- SNRPB (small nuclear ribonucleoprotein polypeptides B and B1): cerebrocostomandibular syndrome (OMIM:117650, occasional)
- KAT6B (lysine acetyltransferase 6B): genitopatellar syndrome (OMIM:606170, 3/19)
- SHH (sonic hedgehog signaling molecule): Septopreoptic holoprosencephaly (ORPHA:280195, occasional)
- GLI2 (GLI family zinc finger 2): Septopreoptic holoprosencephaly (ORPHA:280195, occasional)
- DISP1 (dispatched RND transporter family member 1): Septopreoptic holoprosencephaly (ORPHA:280195, occasional)
- DDB1 (damage specific DNA binding protein 1): White-Kernohan syndrome (OMIM:619426, 2/8)
- DVL3 (dishevelled segment polarity protein 3): autosomal dominant Robinow syndrome 3 (OMIM:616894, 1/4)
- FEM1B (fem-1 homolog B): neurodevelopmental disorder with behavioral, ear, and skeletal abnormalities (OMIM:621263, 1/5)
- PORCN (porcupine O-acyltransferase): focal dermal hypoplasia (OMIM:305600)
- PIGY (phosphatidylinositol glycan anchor biosynthesis class Y): Hyperphosphatasia-intellectual disability syndrome (ORPHA:247262, occasional)
- RRAS2 (RAS related 2): noonan syndrome 12 (OMIM:618624, 1/9)
- RFX6 (regulatory factor X6): hypoplastic pancreas-intestinal atresia-hypoplastic gallbalder syndrome (OMIM:615710, 1/10)
- FOXH1 (forkhead box H1): Septopreoptic holoprosencephaly (ORPHA:280195, occasional)
- GAS1 (growth arrest specific 1): Septopreoptic holoprosencephaly (ORPHA:280195, occasional)
- TGIF1 (TGFB induced factor homeobox 1): Septopreoptic holoprosencephaly (ORPHA:280195, occasional)
- DCHS1 (dachsous cadherin-related 1): Cerebrofacioarticular syndrome (ORPHA:314679, occasional); van Maldergem syndrome 1 (OMIM:601390, 1/4)
- DDX3X (DEAD-box helicase 3 X-linked): Toriello-Carey syndrome (ORPHA:3338, frequent)
- ZIC2 (Zic family zinc finger 2): Septopreoptic holoprosencephaly (ORPHA:280195, occasional)
- FGFR2 (fibroblast growth factor receptor 2): Cutis gyrata-acanthosis nigricans-craniosynostosis syndrome (ORPHA:1555, occasional); Beare-Stevenson cutis gyrata syndrome (OMIM:123790, 1/1)

Identifier: HP:0001545
Synonyms: Anteriorly displaced anus; Anus anteposition
Parent terms: is a Ectopic anus
